Gene set: SWI/SNF superfamily-type complex (GO:0070603)
Species: Drosophila melanogaster
Database: FlyEnrichr library GO Cellular Component 2018
Set type: genes annotated to a Gene Ontology cellular component

Genes (13):
- Su(z)12 (Su(z)12)
- mor (moira)
- tou (toutatis)
- CtBP (C-terminal Binding Protein)
- Bap60 (Brahma associated protein 60kD)
- Bap170 (Brahma associated protein 170kD)
- Iswi (Imitation SWI)
- brm (brahma)
- polybromo (polybromo)
- e(y)3 (enhancer of yellow 3)
- Bap111 (Brahma associated protein 111kD)
- Snr1 (Snf5-related 1)
- Bap55 (Brahma associated protein 55kD)
